Organism: Homo sapiens
Source: ChEA3 tissue library, endocrine glands
Content: genes co-expressed with the factor in samples of this tissue

Co-expressed genes (300):
CNOT11 RP11-577H5.5 ZNF699 KARS1 ASMT NCDN CDKL4 KIRREL2 VDAC2 GP5 CCDC15 AC006499.6 SERPINB13 CASK OR4L1 UGT1A4 MTND2P31 TREX1 PPIL4 RP5-1121H13.1 KARS1P3 CYP4F30P CHAD TBP CSMD1
MED14 NAT16 RP11-713H12.1 ZNF362 ATRIP THEMIS CYC1 DHX30 LSM6 UBAP1 KRT26 RP4-775C13.1 RP11-343C2.9 KBTBD2 EEF1AKMT3 SRPK3 ELMOD1 MTCO1P11 CAPN12 RP11-452N17.1 RPL7AP14 TRAPPC4 NEK10 C11orf98 RASGRP4
RP5-1063M23.3 TP53AIP1 EFNA1 CRABP2 AKR1B10 PMP2 HNRNPUL1 RPL21P18 NOP2 CTD-3088G3.8 CEP44 RRAS SRC CTB-50L17.14 BNIPL SLC6A14 VNN2 COMMD1 BRICD5 WARS2 GART PNO1 AGBL3 MLST8 ZNF561
RND1 ASAH2B PSMF1 CTD-2206N4.4 AP006285.1 AP006285.2 HOATZ HNRNPA1P3 SNRPB UPK3BL1 RP11-730A19.5 SEC61G COX17 LPCAT3 GPR161 BPIFB1 CRYM ACAA2 ANKDD1A AC005154.7 CEACAM5 RP11-302B13.5 MVB12A PIP5KL1 AC012454.4
TMEM117 SMAD5 AC016582.2 PDCD6IPP2 SKA1 LARP4 GTPBP8 SLC2A6 FBXL8 C19orf25 CEP20 LRRC36 ZNF835 COG8 EIF2S1 KRABD5 SLC35A5 PSG5 FGD5P1 LGALS3BP PRORSD1P RP11-1348G14.1 RP11-613M5.2 SOX13 CROCCP2
PEX2 PGA3 CEBPA TMEM105 PIH1D2 MFN1 PCDHGA6 RPL21P13 TOP1 RGS11 ELP3 VIPR2 TCAF2 ZFP64 AC022210.2 KLF2P4 NIP7 RP11-291L19.1 G2E3 DCUN1D2 POMP AL645728.1 NEXN ADH7 POLR2J3
DAND5 ZNF85 CDH12 RP11-402K9.1 TBC1D10B CCDC171 ZNF707 OLAH ZNF574 PPP1R13B TMEM106A ATRAID RPS3AP46 RRP7BP MAP1S DDX19A EIF3E APBA3 ZNF90P3 ADRA1A LDLRAD2 WDR3 RRP12 PIP5K1B ZMYM5
RRP1 SCN2B TRPM4 ZNF577 P3H4 NEU3 PKD1L2 CGA PPP3CA ETAA1 TMEM91 NSMCE2 THAP6 NXNL2 SUPV3L1 POP4 EIF4A3 LRRC10 AC005251.3 SLC22A11 GUSBP1 MGRN1 FCHO1 MED24 ST20
TMC2 CCNI2 CEP68 TMEM143 TBR1 CTD-2192J16.17 HSD17B1 AC090498.1 RABL6 RNF141 A2ML1 MCPH1 KIF18A TOX4 PLPP2 DGCR5 AC009967.3 NBR2 CLCN2 KBTBD12 NIFK TIMELESS RP11-407P2.1 SEZ6 NIBAN3
ANKLE2 STK11 ZDHHC13 PNPLA1 ZMAT2 MX2 STXBP4 UNKL MELK BEST1 PSMG1 POMK TCTN2 FABP2 PIGR EIF5AP2 LRRC37A5P PHAF1 TBX4 GCAT FKBP3 ALG9 IRAK4 RHOXF2B GATAD2A
GARRE1 AMER2 SNX15 CEP97 KHDRBS1 OGG1 ARRB1 TRAPPC8 PTPRK COMMD2 RPS6P20 TRIM11 RIC8B ING1 ZNF254 B3GALT1 ZKSCAN5 YKT6 ODAD3 CSNK2A2 TMEM134 FPR2 RHBDF2 OSTM1 ST18
GXYLT1 WARS1 RPL21P7 PPIAP21 TNFRSF10A WDR31 RP11-325O24.5 TTC19 TTC7B ARID3B SFXN5 GTF2H2B IL15 MS4A2 LRRN4CL CDH17 NOVA2 CCDC146 NEFH ATAD5 ASCC2 ATP6AP1 NDE1 TIMM50 ZNF558

Transcription factor: WIZ (WIZ zinc finger)
